Organism: Homo sapiens
Source: Gene Ontology annotations
Aspect: biological process
Evidence codes: IBA biological aspect of ancestor; IDA direct assay; IEA electronic annotation; IMP mutant phenotype; ISS sequence or structural similarity

Genes annotated directly (9):
- CTNNB1 (catenin beta 1): involved in, IMP PMID:19830702
- FLRT3 (fibronectin leucine rich transmembrane protein 3): involved in, IMP PMID:14706654; ISS; IEA
- EIF2AK4 (eukaryotic translation initiation factor 2 alpha kinase 4): involved in, ISS
- SLC39A12 (solute carrier family 39 member 12): involved in, ISS
- NRN1L (neuritin 1 like): involved in, IBA
- ALCAM (activated leukocyte cell adhesion molecule): involved in, ISS
- TNN (tenascin N): involved in, IBA
- CPNE1 (copine 1): involved in, IDA PMID:23263657; IMP PMID:25450385
- NRN1 (neuritin 1): involved in, IBA

Genes annotated directly: involved in, IEA (6):
- PRICKLE1 (prickle planar cell polarity protein 1)
- ADCY10 (adenylate cyclase 10)
- POSTN (periostin)
- S100B (S100 calcium binding protein B)
- ITGA4 (integrin subunit alpha 4)
- ST8SIA2 (ST8 alpha-N-acetyl-neuraminide alpha-2,8-sialyltransferase 2)

Genes annotated directly: involved in, ISS; IEA (5):
- BSG (basigin (Ok blood group))
- FLRT1 (fibronectin leucine rich transmembrane protein 1)
- IMPACT (impact RWD domain protein)
- SNX32 (sorting nexin 32)
- TSC22D4 (TSC22 domain family member 4)

Further genes annotated to more specific terms (33):
AUTS2 C9orf72 CDK5 CDKL3 CLSTN3 CYFIP1 CYFIP2 DCLK1 EDN1 EDN2 EDN3 EDNRA LLPH MAP1B NLGN3 NRP1 NRP2 PPP3CB SEMA3A SEMA3F SEMA5A SEMA5B SH3GL2 SLC9A6 SLIT1
SLIT2 SLIT3 SSNA1 TMEM108 ULK1 ULK2 USP9X WASF1

GO term: neuron projection extension
Long distance growth of a single neuron projection involved in cellular development. A neuron projection is a prolongation or process extending from a nerve cell, e.g. an axon or dendrite.
Identifier: GO:1990138
Synonyms: neuron process extension; neuron protrusion extension; neuronal cell projection extension
Parent terms: is a developmental cell growth; is a developmental growth involved in morphogenesis; part of neuron projection morphogenesis
Child terms with annotated genes: axon extension (27); dendrite extension (9); sympathetic neuron projection extension (6)
